Gene list: Lordosis MP:0000162
Species: Mus musculus
Database: Enrichr library MGI Mammalian Phenotype Level 4 2024
Set type: genes associated with a phenotype
Resource: http://www.informatics.jax.org/

Genes (32):
Hapln1 Nfix Clp1 Neu1 Acp2 Mbd1 Enpp1 Chd2 Btbd7 Dll3 Flnb Pitx2 Kif1b Mmp14 Sh3pxd2b Acan Col10a1 Runx3 Zc3h8 Krt27 Mecom Brinp3 Arg2 Prss35 Prss21
Sms Uncx Nsun2 Mbnl2 Pstpip1 Thbs1 Rnf14
